Gene list: PMC10066577-mmc4.xlsx-TableS3 GeneSets-AHR Pan-Signature AHR
Species: Homo sapiens
Database: Enrichr library Rummagene transcription factors
Study: PMC10066577
Set type: gene sets mined from supplementary tables of open-access papers
Resource: https://rummagene.com/

Genes (178):
SH3KBP1, PPARGC1A, MSI2, HLA-DRB1, CCL5, LTBP1, SCIN, CYP1A2, INSIG1, GHR, IGFBP1, SESN2, GSTA2, UGT1A6, IKZF3, CXCL2, KMO, BRCA1, HLA-DRB4, SERPINB2, NR1H4, ATP12A, SCARB1, ID1, SOCS2,
HMOX1, RARA, NR1H3, TH, PDE2A, PIWIL1, ID2, SERPINE1, PER1, AMIGO2, CDK4, CDKN1A, PCK2, BCL6, MID1, THBS1, NCOR2, MMP1, IGF2, ATP5ME, CYBB, AQP3, DLX3, AHRR, CYP1A1,
FOXA1, DKK3, REL, TGFBI, BCL11B, PNPLA7, CRH, HLA-DRB5, SLC10A1, XDH, SORL1, GSTA5, IL6, POLK, FOS, LYN, KIT, CD3E, BCL2, TXNRD1, FAT1, TGM1, ARG2, FAS, NRIP1,
LIFR, ATP6AP2, PAX5, GSTA3, STC2, ALDH3A1, SOS1, TNFSF9, VAV3, NANOGP1, PIWIL2, GNA13, EGFR, PRDM1, TFF1, HLA-DRB3, NSDHL, DUOX2, CXCL3, IL1B, GATD3, EPGN, CYP2E1, RSPO3, LPL,
ESR1, LHCGR, GSTA1, KDM1A, SPRR2D, SPRR2A, OVOL1, NDRG1, GSTM1, ACTA2, HIF1A, SMAD7, CFTR, FGFR2, F3, HSD17B4, LEPR, AREG, NANOGP8, AHR, SMAD3, GFI1, ABCG2, CCND1, IL1R2,
SPRR2B, NOS3, KIAA1549, PDS5B, JUP, ZIC3, NQO1, HES1, TIPARP, PLA2G4A, NCOA2, NR3C1, ATP5IF1, FOXQ1, CD8A, NEDD9, EBF1, IL2, SPRR2F, RFC3, CYP1B1, NPTX1, NANOG, CYP2B6, CD36,
GSTM5, PTGS2, CAV1, SLC7A5, EGR1, ADM, SPRR2G, SPRR2E, NOS1, SLC3A2, EREG, FIG4, TJP1, NFE2L2, GATA3, JAG1, CARD11, BLNK, PHGDH, CYP19A1, FBXO32, EDN1, HSPB2, IRF8, IFNG,
PCK1, ABCC4, CXCL1
